mitotic spindle pole body duplication
Candidozyma auris, Gene Ontology annotations

Any spindle pole body duplication that is involved in the mitotic cell cycle.

Identifier: GO:1903087
Synonyms: spindle pole body assembly involved in mitotic cell cycle; spindle pole body biogenesis involved in mitotic cell cycle; spindle pole body biosynthesis involved in mitotic cell cycle; spindle pole body duplication associated with nuclear envelope involved in mitotic cell cycle; spindle pole body duplication in cytoplasm involved in mitotic cell cycle; spindle pole body duplication involved in mitotic cell cycle
Parent terms: is a spindle pole body duplication; is a mitotic cell cycle process
Aspect: biological process
Evidence codes: IEA electronic annotation

Genes annotated directly (1):
- B9J08_003245: acts upstream of or within, IEA
